GO Biological Process Annotations 2025
Organism: Homo sapiens
Source: Harmonizome
curated annotations of genes with biological processes

FOXE3, SOX11 (regulation of lens epithelial cell proliferation; Any process that modulates the frequency, rate or extent of lens epithelial cell proliferation. (Gene Ontology, GO_2001109))
AKT1, CCN3, IQGAP1, PDLIM1, TNS1 (fibroblast migration; Cell migration that is accomplished by extension and retraction of a fibroblast pseudopodium. A fibroblast is a connective tissue cell which secretes an extracellular matrix rich in collagen and other macromolecules. (Gene Ontology, GO_0010761))
GLB1, GNS (keratan sulfate proteoglycan catabolic process)
DDX4, PIWIL1, SPOCD1, TDRD9 (piRNA-mediated heterochromatin formation)
DHRS9 (9-cis-retinoic acid metabolic process; The chemical reactions and pathways involving 9-cis-retinoic acid, a metabolically active vitamin A derivative. (Gene Ontology, GO_0042905))
GRID1, RGS14 (negative regulation of synaptic plasticity; A process that decreases synaptic plasticity, the ability of synapses to change as circumstances require. They may alter function, such as increasing or decreasing their sensitivity, or they may increase or decrease in actual numbers. (Gene Ontology, GO_0031914))
CD8A (cytotoxic T cell differentiation; The process in which a relatively unspecialized T cell acquires specialized features of a cytotoxic T cell. (Gene Ontology, GO_0045065))
BAZ1A, CDK2, DYRK1A, MACROH2A1, TPR (regulation of heterochromatin formation)
SMURF1 (engulfment of target by autophagosome)
EDDM3A (sperm displacement; The physical displacement of sperm stored from previous mating encounters. (Gene Ontology, GO_0007321))
DAO (D-alanine metabolic process; The chemical reactions and pathways involving D-alanine, the D-enantiomer of the amino acid alanine, i.e. (2R)-2-aminopropanoic acid. (Gene Ontology, GO_0046436))
CRB2, MAPRE2, RORB, THY1, USH1C (retinal cone cell development; Development of a cone cell, one of the sensory cells in the eye that reacts to the presence of light. Cone cells contain the photopigment iodopsin or cyanopsin and are responsible for photopic (daylight) vision. (Gene Ontology, GO_0046549))
RGS1 (leukotriene signaling pathway)
ALKAL1, ALKAL2 (positive regulation of ERK5 cascade)
HUS1, HUS1B (meiotic DNA integrity checkpoint signaling)
HSP90AA1, MAPT (neurofibrillary tangle assembly)
SHH (positive regulation of sclerotome development; Any process that increases the rate, frequency, or extent of the progression of the sclerotome over time, from its initial formation to the mature structure. The sclerotome is the portion of the somite that will give rise to a vertebra. (Gene Ontology, GO_0061189))
RFTN1, RILPL1, RILPL2 (protein transport within lipid bilayer; The directed movement of a protein from one location to another within a lipid bilayer. (Gene Ontology, GO_0032594))
FBL, NOP58, PIH1D1, PRPF31, ZNHIT3, ZNHIT6 (snoRNA localization)
AIRE, CCR2, XCL1 (regulation of thymocyte migration; Any process that modulates the frequency, rate or extent of thymocyte migration. (Gene Ontology, GO_2000410))
ALOX5, CYP4F3, PTGR1 (lipoxin metabolic process; The chemical reactions and pathways involving a lipoxin. A lipoxin is a non-classic eicosanoid and signalling molecule that has four conjugated double bonds and is derived from arachidonic acid. (Gene Ontology, GO_2001300))
SFTPA2 (ganglioside GM1 transport to membrane)
ABI3, ARHGEF9, LRFN4, LRRC4B (regulation of postsynaptic specialization assembly)
HTR4 (intestinal motility)
ACSL4, CYP4F2, PLA2R1 (negative regulation of icosanoid secretion; Any process that stops, prevents, or reduces the frequency, rate or extent of the controlled release of an icosanoid from a cell. (Gene Ontology, GO_0032304))
IRAK3 (regulation of macrophage tolerance induction; Any process that modulates the frequency, rate, or extent of B cell tolerance induction. (Gene Ontology, GO_0010932))
PAX2, PAX8, PKD1, POU3F3, PRKD2 (metanephric distal tubule development; The process whose specific outcome is the progression of the metanephric distal tubule over time, from its formation to the mature structure. The metanephric distal tubule is a metanephric nephron tubule that begins at the metanephric macula densa and extends to the metanephric connecting tubule. (Gene Ontology, GO_0072235))
DPEP1, MMP12 (lactam metabolic process)
CD177, ITGAM, ITGB2, SPI1, SYK (regulation of neutrophil degranulation; Any process that modulates the frequency, rate, or extent of neutrophil degranulation. (Gene Ontology, GO_0043313))
PI4KA (symbiont-mediated perturbation of host membrane)
